Gene list: Paraflocculus, molecular layer
Species: Mus musculus
Database: Enrichr library Allen Brain Atlas
Set type: genes expressed above or below the brain average in a brain structure
Resource: http://www.brain-map.org/

Up-regulated or higher (301):
A4gnt Adamts12 Adgrf2 Ager Alk Alkbh4 Als2 Dao Apaf1 Apex2 Arhgap31 Arhgap33 Arhgap5 Arl11 Asb2 Asph Astl Astn2 Atn1 Atxn7l1 Axl Bdkrb1 Boc Btg1 Btla
C10ORF76 C11ORF53 C11ORF84 C19ORF67 C1ORF233 C9ORF131 Cab39l Card6 Casq2 Catsper1 Cbfa2t3 Ccdc33 CCL3L3 Ccr5 Ccr6 Cd151 Cd226 Cd37 Cd79a Cdc42ep4 Cdca5 Cdh15 Cdhr5 Ceacam1 Celsr1
Cep295nl Cga Chd7 Chn2 Chst4 Cmklr1 Cnksr3 Cnpy1 Corin Cpap Creb3l4 Csf3 Ctbp2 Ctnna2 CTRB2 Cxcr1 Cxcr5 Cyp20a1 CYP2C8 CYP4A22 Ddx31 Dennd10 Dgkk Dmc1 Dmrt1
Dmrt3 Dnajb13 Dnm3 Dock5 Dok2 Dzip3 Entpd2 Erc1 Ets1 Etv4 Fam117a Fancg Fap Fbxl21 Fbxw8 Fgf6 Fosl1 Foxa2 Foxh1 Foxp3 Fsd2 Fundc2 Fzd4 Gabra6 Gata4
Gdf10 Ggn Gmip Gng13 Gnpnat1 Gosr1 Gpbar1 Gpr142 Gpr15 Gpr33 Gprasp3 Gprc5c Grid2 Grin2c Gstm2 Hbegf Hey1 Heyl Hic1 Hoxc13 Hoxc5 Htr4 Iapp Ibtk Iglon5
Il16 Il22ra1 Il2rb Il6 Inpp5b ISY1-RAB43 Izumo1r Kcnk10 KIAA0247 Kif13b Kif16b Kirrel1 Klk4 Klrb1 Krt84 Lgi4 Lgr5 Lgr6 Lhx1 Limd1 Lmnb2 Lmx1a Lmx1b Lnx2 LOC100507656
LOC81691 Lrrc32 Lrrc52 Lta Ltbp2 Mageb1 Marchf4 Med12 Mesp2 Mitd1 Mmp24 Mmp25 Mnat1 Mob3a MORC2 Morc4 Mpp7 Ms4a13 Msh5 Mtus1 Muc6 Myo3b Nbr1 Nckap5 Ndp
Neurod1 Nfatc4 Nfe2 Nhs Nppc Nrtn Olr1 Ooep Or51b6 P2ry13 Pag1 Pax3 Pcdhgb4 Pcdhgc3 Pcp2 Pelp1 Pex10 Phf8 Pigv Pitpnm1 Pitpnm3 Piwil1 Pla2g4d Plscr4 Podnl1
Pold4 Pomc Pou2af3 Pou3f4 Pou5f1 Ppp1r15b Prdm9 Prelp Prpf38b Prss33 Prx Psen2 Ptprb Pxk Pycr1 Rasal3 Rgl3 Rhbdd1 Rsph6a Rtel1 Ryk Scnn1a Sdcbp2 Serpina5 Serpinb9
Sertad2 Sh2d1b1 Sh2d4b Sh3bp1 Slc12a7 Slc1a6 Slc22a4 Slc25a42 Slc9a5 Smc1b Snai1 Snrk Sox14 Sox6 Sp7 Spem1 Spry4 Ssh2 St8sia6 Stk17b Stk32b Strc Sucnr1 Svopl Syvn1
Tacc3 Tas1r1 TAS2R14 TAS2R40 Tbl1x Tbx10 Tek Tex13a Tgif2 Tmc7 Tmem100 Tmem154 Tmem205 Tmem234 Tmem245 Tmem39b Tmem91 Tmem95 Tor3a Lcp1 Ubox5 Ucma Upk3b Vgll1 Vwa5b1
Wdsub1 Wfdc5 Wnt3 Wrap53 Wrn Wscd2 Xcr1 Xkr8 Zan Zbtb46 Zc3h12a Zcchc4 Zfp219 Zfp36l1 Zfp488 Zfp593 Zfp641 Zfp82 Zfp865 Zhx3 Zic2 Zic4 ZNF595 ZNF717 Znhit6
Zp3

Down-regulated or lower (300):
Abcd1 Abhd12 Abhd14a Abhd8 Acta1 Actb Actr10 Actr1a Adam15 Adcyap1r1 Adra1a Agl Agpat4 Akap11 Akt1 Aldh5a1 Alg5 Amotl1 Amph Anapc2 Anapc5 Anapc7 Ankrd10 Ankrd11 Ap1s1
Ap3b2 Apbb1 Apc2 Arf5 Arhgap44 Arl6ip1 Atp13a2 Atp5mf Atp5po Atp6v1b2 Atp6v1h Atxn7l3 Begain Bicd2 Birc6 Blvra Bmpr2 Bpgm Bsg Btrc C12ORF50 Cab39 Cacna2d3 Cacnb3 Cadps
Camta1 Capn7 Cbln2 Ccdc124 Cct3 Cct5 Cct6a Cct7 Cd200 Cdadc1 Cdc37l1 Cdk9 Cer1 Chd5 Chn1 Chrna2 Chst1 Clasp2 Clta Copg2 Cops6 Copz1 Cox19 Cox4i1 Cpne6
Cpsf2 Creld1 Csmd3 Ctif Dctn3 Ddhd1 Dhx9 Dpysl2 Dpysl5 Dusp7 Dync1h1 Dynlrb1 Eif2b5 Eif3d Elavl2 Elp3 Eml2 Enah Enpp5 Eps15 Erh Esd Evl Exoc1 FAM127C
Fam171b Fam50a Fbxw2 Fdps Fgf12 Fkbp15 Flii Fstl5 Fto G3bp2 Gabarap Gng7 Gpaa1 Gpat4 Grin3a Gsk3b Gtpbp4 H2az1 Hao2 Hdgfl3 Hes7 Hsd17b11 Hsf4 Hsp90aa1 Hspbp1
Hsph1 Ica1l Idh3b Ids Imp3 Ipo4 Iscu Jam3 Jun Keap1 KIAA1045 Kif1a Kif5a Klhdc8a L1cam Lamp1 Lmtk3 LOC728392 Lonp1 Lrrc7 Lta4h Ly6h Mapk8ip3 Mapt Matk
Med11 Mfn2 Mgrn1 Mid2 Mllt11 Mocs2 Pfn2 Mrfap1 Mycbp2 Ndufb10 Nfrkb Nicn1 Nipal3 Nme1 Nol6 Nova1 Nrsn1 Nsfl1c Ntpcr Nup98 Ogfod1 Oprl1 P4htm Paip2 Pam
Pank4 Pcdh11x Pcsk1n Pex5l Pgap4 Phb2 Phf12 Pim2 Pink1 Pip4p1 Pja1 Pja2 Plcd3 Pld3 Polb Polr2m Ppia Prkar1a Prkar1b Prmt1 Prpf6 Psma6 Psma7 Psmb1 Psmc6
Psmd1 Psmg1 Ptdss1 Ptges3 Ptprn Rab2a Rab3c Rabac1 Ran Rasa1 Rasgrf2 Rcan2 Rcn2 Rdx Resp18 Rgs17 Rhob Rnd2 Rnf168 Snurf Rpl15 Rpl23 Rpl27a Rpl37a Rpl7a
Rpl8 Rps11 Rps16 Rps18 Rps20 Rps23 RPS4Y1 Rps6 Rps8 Sacm1l Sart3 Scg5 Sec61a2 Sez6l2 Sf3a3 Sf3b2 Shc3 Shoc2 Sirt2 Skp1 Slc1a4 Slc22a17 Slc25a11 Slc25a27 Slc2a3
Slc30a9 Slc35b1 Slc35b4 Slc7a4 Slc9a1 Snapin Spin1 Srp72 Stau2 Stip1 Stk38 Stx16 Stx7 Sub1 Sucla2 Suclg1 Sumo1 Svop Taf15 Tceal6 Thap4 Tm4sf5 Tmem127 Tmem179 Tmem79
Tmx4 Tpd52l2 Tppp Tra2b Trerf1 Trim2 Tro Trp53bp1 Ttc1 Ttc3 Ttc7 Ttll1 Tubb3 Uba3 Ube2o Uchl1 Uchl3 Unc13a Usp14 Usp20 Vcp Vps26c Wac Wdr35 Ylpm1
